Organism: Caenorhabditis elegans
Source: Alliance of Genome Resources disease annotations
Evidence codes: IEA electronic annotation

Associated genes (1):
- scpl-4 (Mitochondrial import inner membrane translocase subunit TIM50): implicated via orthology, IEA based on TIMM50 (Hsa)

Disease: 3-methylglutaconic aciduria type 9
A 3-methylglutaconic aciduria that has material basis in homozygous mutation in the TIMM50 gene on chromosome 19q13.2.
Identifier: DOID:0070002
Synonyms: 3-methylglutaconic aciduria type IX; 3-methylglutaconic aciduria type IX, MGCA9; 3-methylglutaconic acuduria type IX, MGCA9; MGCA9; TIMM50-RELATED CONDITION
Parent terms: is a autosomal recessive disease; is a 3-methylglutaconic aciduria
